metal ion binding
Nakaseomyces glabratus CBS 138, Gene Ontology annotations

Binding to a metal ion.

Identifier: GO:0046872
Synonyms: metal binding
Parent terms: is a cation binding
Child terms with annotated genes: magnesium ion binding (48); calcium ion binding (18); alkali metal ion binding (2); transition metal ion binding (179)
Aspect: molecular function
Evidence codes: IEA electronic annotation

Genes annotated directly: enables, IEA (39):
- CAGL0F03157g
- HIS4 (trifunctional histidinol dehydrogenase/phosphoribosyl-AMP cyclohydrolase/phosphoribosyl-ATP diphosphatase)
- CAGL0F05599g
- MDE1 (methylthioribulose 1-phosphate dehydratase MDE1)
- HEM2 (porphobilinogen synthase HEM2)
- VPS27 (ESCRT-0 subunit protein VPS27)
- CAGL0C04697g
- CAGL0J09592g
- CAGL0J08679g
- CAGL0G03553g
- CAGL0H06457g
- CAGL0J00671g
- LYS7
- SOD1 (superoxide dismutase SOD1)
- CAGL0D04686g
- CAGL0G01694g
- CAGL0G07733g
- GLO1 (lactoylglutathione lyase GLO1)
- CAGL0M01452g
- CAGL0J07062g
- CAGL0A00187g
- CAGL0G10131g
- CAGL0J07980g
- CAGL0E04510g
- CAGL0A00935g
- CAGL0K10384g
- CAGL0E04356g
- NUC1 (ribonuclease)
- CAGL0F04565g
- CAGL0A02387g
- CTH2
- CAGL0H07315g
- CAGL0H05753g
- MAS1 (mitochondrial processing peptidase)
- CAGL0K07766g
- CAGL0H08085g
- CAGL0I07535g
- CCC2 (Cu(2+)-transporting P-type ATPase CCC2)
- CAGL0M07359g

Further genes annotated to more specific terms (238):
ADA2, ADH1, ADH2, ADH6, AMT1, APE1, ARG81, ARO10, CAGL0A00583g, CAGL0A01177g, CAGL0A01848g, CAGL0A02948g, CAGL0A03432g, CAGL0B00924g, CAGL0B03597g, CAGL0C00495g, CAGL0C01353g, CAGL0C05555g, CAGL0D00198g, CAGL0D00242g, CAGL0D00462g, CAGL0D00550g, CAGL0D00858g, CAGL0D01078g, CAGL0D01452g,
CAGL0D02354g, CAGL0D02486g, CAGL0D02904g, CAGL0D03168g, CAGL0D03344g, CAGL0D03608g, CAGL0D03850g, CAGL0D04312g, CAGL0D05632g, CAGL0D06160g, CAGL0E04576g, CAGL0E05104g, CAGL0E05434g, CAGL0E05610g, CAGL0E06138g, CAGL0E06226g, CAGL0F00561g, CAGL0F01133g, CAGL0F01771g, CAGL0F02233g, CAGL0F02519g, CAGL0F02607g, CAGL0F02783g, CAGL0F03025g, CAGL0F04609g,
CAGL0F06743g, CAGL0F07095g, CAGL0F07491g, CAGL0F08261g, CAGL0F09053g, CAGL0G01430g, CAGL0G04059g, CAGL0G04389g, CAGL0G05852g, CAGL0G06072g, CAGL0G06270g, CAGL0G08085g, CAGL0G08228g, CAGL0G08844g, CAGL0G09757g, CAGL0G09911g, CAGL0G10065g, CAGL0H00242g, CAGL0H00396g, CAGL0H01507g, CAGL0H01683g, CAGL0H02233g, CAGL0H02651g, CAGL0H03509g, CAGL0H03663g,
CAGL0H04213g, CAGL0H04477g, CAGL0H05885g, CAGL0H08415g, CAGL0H09350g, CAGL0H09416g, CAGL0H09944g, CAGL0H10186g, CAGL0I00528g, CAGL0I00902g, CAGL0I01298g, CAGL0I04576g, CAGL0I05258g, CAGL0I05456g, CAGL0I09350g, CAGL0J00209g, CAGL0J00341g, CAGL0J01023g, CAGL0J01353g, CAGL0J02244g, CAGL0J02486g, CAGL0J02816g, CAGL0J03300g, CAGL0J03388g, CAGL0J04048g,
CAGL0J04356g, CAGL0J05962g, CAGL0J07150g, CAGL0J07898g, CAGL0J08030g, CAGL0J08481g, CAGL0J08932g, CAGL0J09460g, CAGL0K00319g, CAGL0K01441g, CAGL0K01947g, CAGL0K02013g, CAGL0K02343g, CAGL0K02541g, CAGL0K02563g, CAGL0K03421g, CAGL0K03465g, CAGL0K04543g, CAGL0K05533g, CAGL0K06985g, CAGL0K08932g, CAGL0K08954g, CAGL0K10846g, CAGL0K11022g, CAGL0K11528g,
CAGL0K11902g, CAGL0K12738g, CAGL0K12804g, CAGL0L00715g, CAGL0L01111g, CAGL0L01947g, CAGL0L03069g, CAGL0L03157g, CAGL0L03377g, CAGL0L03674g, CAGL0L04004g, CAGL0L04268g, CAGL0L04290g, CAGL0L04400g, CAGL0L04576g, CAGL0L05874g, CAGL0L06776g, CAGL0L07260g, CAGL0L08294g, CAGL0L08360g, CAGL0L09174g, CAGL0L09185g, CAGL0L09581g, CAGL0L09691g, CAGL0L10186g,
CAGL0L11330g, CAGL0L11814g, CAGL0M00528g, CAGL0M00594g, CAGL0M02365g, CAGL0M02651g, CAGL0M02981g, CAGL0M03025g, CAGL0M03245g, CAGL0M03267g, CAGL0M03949g, CAGL0M05907g, CAGL0M06919g, CAGL0M07590g, CAGL0M10615g, CAGL0M11220g, CAGL0M11440g, CAGL0M12298g, CAGL0M14047g, CEP3, CNB1, COX2, ENO1, ERG11, ERG25,
ERG3, ERG5, FBA1, FCY1, FET3, FMNAT, FRS1, GAT1, GLN3, GLT1, HAA1, HAL9, HAP1A, HAP1B, HIS1, IDH1, IDH2, IDP1, IDP2, INP53, IPP1, LEU2, LYS12, MET6, MT-I,
MT-II, MT-IIB, NCE103, NFU1, NTH1, NTH2, PAN1, PDC1, PDC5, PDR1, PEX10, PEX12, PEX2, PGM1, PRS2, PRS5, PYK1, RBX1, REH1, RGT1, SCS7, SEF1, STB5, SUR2, SUT1,
SUT2, THI3, THI6, TOG1, UBP8, UPC2A, UPC2B, UTR4, WAR1, YFH1, ZCF11, ZCF15, ZPR1
